# positive regulation of dopamine receptor signaling pathway

Organism: Canis lupus familiaris
Source: Gene Ontology annotations
Aspect: biological process
Evidence codes: IEA electronic annotation; ISS sequence or structural similarity

Any process that activates or increases the frequency, rate or extent of the dopamine receptor protein signaling pathway. A dopamine receptor signaling pathway is the series of molecular signals generated as a consequence of a dopamine receptor binding to one of its physiological ligands.

Genes annotated directly (3):
- VPS35 (VPS35 retromer complex component): involved in, IEA
- CAV2 (caveolin 2): involved in, ISS PMID:15569306
- LRRK2 (leucine rich repeat kinase 2): involved in, IEA

Further genes annotated to more specific terms (1):
PRMT5

Identifier: GO:0060161
Synonyms: positive regulation of dopamine receptor signalling pathway
Parent terms: is a positive regulation of G protein-coupled receptor signaling pathway; is a regulation of dopamine receptor signaling pathway
Regulates: positively regulates G protein-coupled dopamine receptor signaling pathway
Child terms with annotated genes: positive regulation of adenylate cyclase-inhibiting dopamine receptor signaling pathway (1)
